central nervous system cancer
Xenopus laevis, Alliance of Genome Resources disease annotations

A nervous system cancer that is located in the central nervous system.

Identifier: DOID:3620
Synonyms: CNS neoplasm; malignant neoplasm of central nervous system; malignant tumor of CNS
Parent terms: is a nervous system cancer; is a Central Nervous System Neoplasms
Child terms with annotated genes: brain cancer (368); cranial nerve malignant neoplasm (4); meningioma (27); central nervous system hematologic cancer (6)
Further genes annotated only to more specific terms: 385
Evidence codes: IEA electronic annotation

Associated genes (3):
- xrcc1.L (X-ray repair complementing defective repair in Chinese hamster cells 1 L homeolog): implicated via orthology, IEA based on XRCC1 (Hsa)
- xrcc1.S (X-ray repair complementing defective repair in Chinese hamster cells 1 S homeolog): implicated via orthology, IEA based on XRCC1 (Hsa)
- xrcc3.L (X-ray repair complementing defective repair in Chinese hamster cells 3 L homeolog): implicated via orthology, IEA based on XRCC3 (Hsa)
